Organism: Homo sapiens
Source: CellMarker 2.0
Tissue: Stomach
Condition: normal

Marker genes (2):
- ATP4A (ATPase H+/K+ transporting subunit alpha): experiment (PMID 33691112)
- ATP4B (ATPase H+/K+ transporting subunit beta): experiment (PMID 33691112)

Cell type: Parietal cell, Stomach
Cell Ontology: CL:0000162
Papers: Human gastrointestinal epithelia of the esophagus, stomach, and duodenum resolved at single-cell resolution. Cell reports 2021 (PMID 33691112)
